# positive regulation of interleukin-5 production

Organism: Mus musculus
Source: Gene Ontology annotations
Aspect: biological process
Evidence codes: IBA biological aspect of ancestor; IEA electronic annotation; IGI genetic interaction; IMP mutant phenotype; ISO sequence orthology; ISS sequence or structural similarity

Any process that activates or increases the frequency, rate, or extent of interleukin-5 production.

Genes annotated directly (13):
- Pde4d (phosphodiesterase 4D, cAMP specific): involved in, ISO
- Crlf2 (cytokine receptor-like factor 2): involved in, ISO
- Il17rb (interleukin 17 receptor B): acts upstream of or within, IMP PMID:18768888
- Tslp (thymic stromal lymphopoietin): involved in, IBA; ISO
- Prkcz (protein kinase C, zeta): involved in, IMP PMID:15987782
- Gata3 (GATA binding protein 3): acts upstream of or within, IMP (positively regulates interleukin-5 production) PMID:10549629 | involved in, ISS; IEA; ISO
- Il9 (interleukin 9): involved in, IMP PMID:16266865
- Rara (retinoic acid receptor, alpha): involved in, IEA; ISO
- Il17ra (interleukin 17 receptor A): acts upstream of or within, IMP PMID:18768888
- Nlrp3 (NLR family, pyrin domain containing 3): involved in, IMP PMID:26098997
- Il33 (interleukin 33): involved in, IGI with Apoe PMID:18268038
- Il1rap (interleukin 1 receptor accessory protein): involved in, IMP PMID:17675517
- Il1rl1 (interleukin 1 receptor-like 1): involved in, IGI with Apoe PMID:18268038

Identifier: GO:0032754
Synonyms: positive regulation of IL-5 production; up regulation of interleukin-5 production; up-regulation of interleukin-5 production; upregulation of interleukin-5 production
Parent terms: is a positive regulation of cytokine production; is a regulation of interleukin-5 production
Regulates: positively regulates interleukin-5 production
